# ZNF385B (zinc finger protein 385B)

Organism: Homo sapiens
Source: ChEA3 tissue library, endocrine glands
Content: genes co-expressed with the factor in samples of this tissue

Co-expressed genes (300):
NTRK1 SDCBP PCSK1 ORM1 MDFIC MAGEA9B CBLN2 OTOGL KCNG3 TRIM9 RP11-259G18.2 MAGEA1 ZSCAN21 PCDH10 SUCLA2P2 ZNF443 TET1P1 OR52E7P KRT12 SRPK2 RP11-272L13.4 GNAT3 LBP RSPO3 MAGEC2
ZNF700 RP11-560A7.1 MAGEA12 ZNF887P EGFL6 H2AC16 H4C14 AHR NXT2 H2AC15 MYH13 GPNMB OBP2A DSCR4 SI RP11-959I15.1 AC023128.2 MRPS18BP2 ZNF410 RP3-407E4.4 HNRNPA1P29 RP11-30H9.1 CEP152 TSPAN8 H3C3
GCNT1P2 TPM3P1 AC073091.2 ACSL4 H4C4 RP4-814D15.1 CRYZP1 ARF1P3 RP11-406H23.5 NF1P4 FAP ARRDC4 PAGE2 RBL1 H2AC11 RP11-272L13.2 C10orf90 PPP1R3C ZBTB10 RP11-335E8.1 AC012513.4 KRTAP19-1 ZNF800 ZNF282 SCML1
CDK6 RP11-1012A1.7 KLF10 SOCS4 AC138623.1 RCOR1 PPP2R2A ZSCAN20 MKLN1 HS3ST2 CD70 RP11-39C10.1 KRT18P54 VMA21 H2AC7 NAMPTP1 MTPN RP11-601H16.1 SLC6A8 RAB8B VAPA RAD17P2 GPR3 SGPP1 MYH4
H2AC14 MUSK H3C7 PSMC1P3 CFHR3 ISL2 MIER1 SPIRE1 RPS6KC1 H2BC17 RP11-447G11.1 KRT75 H2BP1 RNGTT RP11-1070B7.2 RP11-403B2.10 HAPLN1 STRIP2 RP11-507K12.1 PTGER2 RALGAPA1P1 NCR3LG1 EPHA5 EFL1P2 AC012497.2
MSANTD3-TMEFF1 COX7B2 NAMPT RAB9BP1 FRAT2 KRT18P63 MAGEA3 ZNF627 H2AC21 MCM7 OR52E6 RPSAP13 PTGER4 IBSP DTL ABHD17AP1 MARCKS RP11-498E11.2 GNA13 PTGS2 GNG12 TRPC4 FGF14 SHOX2 MMP16
EZH2 ZBTB11 PPP1R12A C2orf69 CSAG1 H2AC18 PDP1 CCNE2 PRL PRUNE2 PES1P1 H1-1 FSTL5 RPL29P29 OR8G5 AKAP9 AC004980.7 CTAGE14P C21orf91 SAR1A DYRK3 VCX3A TOP3A SYT1 RP11-680G24.4
NIPA2P1 TXNDC16 RP11-718B12.5 CXADR PTAR1 RP11-1134I14.2 FAM111B YWHAG OR52E5 TMEM196 FERMT2 VTI1BP1 PSMD10P1 AP1S2 TBX15 C5orf34 BAG2 DSCR8 OR52N5 SLC2A8 FRRS1 KRASP1 MAGEA2B THOC2 CLDND1
ZNF367 MASTL ZNF136 RP11-20I23.1 RP11-333E13.2 IFRD1 RP11-110J1.2 XYLB ZNF625 RP11-606P2.1 LAMP2 RFPL4AP3 RNGTTP1 TNC GPR15 PHTF2 CTD-2269E23.2 ZNF398 PTPRZ1 WDR47 FOXK1 RP11-162O14.1 RP11-162O14.2 RP11-235P11.1 RP11-225N10.3
H2AC4 RP11-74D7.1 DBF4P1 H2AC13 PRDM8 MAGEA2 CCDC136 SEPTIN7P6 ZNF441 CTDSPL2 ZNF680P1 RP1-106C24.1 AC024162.2 RRAGD CH17-39B16.2 NCAPG2 ATAD2 H2BC4 RP3-406C18.2 RP11-339A11.1 NUP58 RP11-56B16.1 RP11-330M2.4 DUTP2 PAICSP1
ARL5B HPRT1P1 CCL26 TFB2M H2BC9 RP3-477O4.5 OR8F1P H3C1 CTBP2P8 ZNF622 HIF1A EXT2 CTB-152G17.5 KB-226F1.4 YARS1 ZNF146 SMURF1 RPA2P1 ZNF433 ARRDC3 MTND4P32 RNF17 AC002075.3 CDC42 PTBP3
HUS1 RPL21P121 LCORL PCDH20 KIRREL1 WNT16 RP11-1070B7.3 RP11-748H22.2 C4orf46 EREG COX10 MC4R WFDC10A CFL1P3 SLC39A14 XRCC2 HACD2 SPATS1 CFL2 RIMBP3C FOXB1 RP1-224A6.8 COL11A1 VDAC1P12 HRK
